# ZNF432 (zinc finger protein 432)

Organism: Homo sapiens
Source: ChIP-Atlas target genes
Method: ChIP-seq peaks within 1 kb of the transcription start site, averaged over public experiments; at most 1,000 genes are listed

Genes ranked by mean peak score (1000):
NPAS4, XKR7, IQSEC3, MTRNR2L2, INSM2, MTRNR2L8, CELSR3, HTR5A, RAB37, GLRA1, L1CAM, CPLX2, EPHA10, CHGB, SERPINC1, SNAP25, MAPK8IP2, BARHL1, RANBP3, HECTD1, SST, LHFPL5, CCDC92B, STX16, NTSR2,
ABCC6, OGDHL, WDR36, DTD2, PTPRS, MTF2, HEMK2, GCFC2, SLC12A5, MRPL44, NME1-NME2, NME1, SMC5, THOC3, CYREN, VGF, PSMF1, CHRM4, PTPRN, MFF, SNRPB2, SLC7A6OS, PRMT7, CCNC, GDAP1L1,
CYB5R4, MDP1, FAM227B, DTWD1, SF3A3, POLR2C, LRRC59, PCNA, MARCHF4, HEATR5A, SCFD1, CCDC88A, ANKRD36C, DUS2, DDX28, NOL7, MED23, ANKRD36, DNAJC6, TOMM5, RBM28, CASC3, H4C12, ADAM22, NEURL2,
IKZF3, DCP1A, CTSA, NDUFAF5, ESF1, TTI2, KANSL3, MMP24, STMN3, GTF3C3, ZNF337, MIA2, CDIP1, GTF2H2, ODC1, GEMIN2, SRSF6, ALG1, CMTR2, RAB18, IPO4, VWC2L, UNC80, PET117, KAT14,
DHRS4L2, NBPF1, MIPOL1, DDX1, MRPL21, IGHMBP2, CHRNB2, CWC25, EAPP, SCRT1, NOC3L, FAM133B, BRMS1L, PRMT5, POLR2J3, H4C11, CDK5RAP1, TBC1D19, RAB5IF, EVI5, NUBP1, THUMPD3, MBIP, LEMD3, CRNKL1,
CFAP61, KDM3A, NUP153, TEFM, LCLAT1, NHLRC1, MRPS18C, HELQ, INTS12, GSTCD, COG7, LTV1, HPCA, H2BC17, H2AC17, GOPC, MTIF2, ZCCHC7, TMEM106B, HES3, ENOSF1, RPS6, PRKRA, PJVK, WTAP,
SOD2, CDC73, PLEKHM3, MRPL3, USP40, ANK1, COX18, ZNF286A, SVOP, RABGGTA, SLC35A3, TRIM44, SRRM3, RWDD1, C10orf88, RIC8B, RSPH3, RAD54L2, PPA2, E2F6, TRIP4, CSE1L, ZC3H6, KDM8, SPAG16,
SLC25A21, PALB2, MRPL45, MON2, KCNK12, DCTN5, CCNL1, RIMOC1, VPS25, NPPB, ZNF518A, ATP5MC2, MARCHF7, HDAC2, BMS1, PNPT1, CKLF-CMTM1, CKLF, SRP54, SF3B5, ZNF23, WDR35, NDUFAF1, GTF2H2C, GRM1,
ANKAR, NGDN, ZNG1F, ZNG1E, ZNG1C, OSGEPL1, ZFYVE27, SAYSD1, PPP1CB, SMIM26, HDAC4, XPO5, POLH, GINS3, NHEJ1, IARS1, FBXO33, WASHC2C, EFTUD2, DNAAF19, PRORP, PPP2R3C, GOSR2, RPL10A, HM13,
TMEM230, OPA1, KDM1A, COMMD1, SNRPG, NUF2, MPHOSPH10, MCEE, ESYT3, TOP1, LONP2, IMMP1L, ELP4, ABCC11, NOB1, FANCL, VPS16, TRMT6, PCED1A, MCM8, EIF3CL, EIF3C, KAT5, RFC1, LOC389831,
THUMPD1, GMCL1, STAT1, RTF2, NET1, UTP11, PBLD, HNRNPH3, DCPS, TIGD1, HDDC2, EIF4E2, RPL37, H4C2, RPS3A, RBL1, PARL, NAA20, DNA2, CFAP410, ZSCAN30, ZNF721, RANBP2, PIGG, SLC35F5,
COPS8, CCT4, IFT70B, RBBP9, EIF4A3, CRLS1, TRMT61B, HEXD, TCFL5, PSMD8, DNAJC24, DCDC1, SNRPB, GTF2H2C_2, TAMM41, PEX6, TDP2, ACOT13, ROMO1, NFS1, FMNL3, SCGN, PSMA6, AATF, USP4,
SUPT7L, SLC4A1AP, PGBD5, NDUFA12, NCOA3, UBOX5, FASTKD5, TMEM242, RPTOR, POLDIP3, IL15RA, GPR6, WASHC1, LRRC37A3, DDX18, RRN3, POLR3E, HINT3, QTMAN, C17orf75, ARHGEF7, ABCA3, UBE2L3, TMEM101, PTDSS1,
MTERF3, MRPL58, THOC1, RNF130, PPP1R3E, DNAH14, HBQ1, EBAG9, DPH6, CYP20A1, RBM12, CPNE1, CDC16, TEX14, RGPD8, RGPD6, RGPD5, RAD51C, CDK5RAP3, C14orf119, ACIN1, PRKDC, PNP, MCM4, GCA,
EXOSC6, EPM2A, DLAT, TINF2, SUMF1, HS3ST2, CACYBP, C6orf89, STX18, TOMM34, RSRP1, PSMD9, HPD, TUBD1, RPS6KB1, G2E3, EIF2S2, PMPCA, MYH7B, GSS, ENTR1, DHRS4L1, COPS6, CFL2, RABEP2,
TSEN15, PRR3, GNL1, CDC27, SRSF7, ABCB6, ANAPC1, PDE11A, NUP107, FAM177A1, ZSWIM9, WFDC3, PMS2, LIG1, DNTTIP1, PEX39, AIMP2, LOC112694756, SARAF, GOT2, VTA1, USP14, NMBR, FGFBP3, COMMD2,
ZNF391, UFL1, RAB3C, CLVS1, ASNSD1, ASDURF, ACYP2, XKR9, SENP6, PTP4A2, MRPS31, LACTB2, SOX6, SNRNP70, PSMD12, NRSN1, NABP1, MINDY3, GJA10, UQCC6, C11orf58, PYURF, PIGY, MRPL39, LDAH,
HERC3, COQ7, SEZ6, ORC5, VPS29, SLC44A1, RAD9B, MRPL40, HIRA, TBC1D32, PEX3, ADAT2, TSGA10, PDRG1, NANP, DCP1B, C2orf15, ZGPAT, SNF8, PSMD3, ERN1, ARFRP1, ZKSCAN8, TMEM181, SYP,
CCDC66, ABCF1, P4HA1, DPY19L4, CSTF1, AURKA, VPS13B, KATNA1, ZNF473, XKR4, VRK3, USPL1, SCRT2, RBM45, PARP2, KIF16B, KCTD18, ITPRID2, HNRNPH1, HMGB1, GNE, CHGA, B2M, TOP3B, STK25,
SLC38A2, SECISBP2, SEC23B, MRPL4, COPS7B, ALG10B, ZNF570, ZNF569, WDR4, TTPAL, THAP5, SGF29, RPS7, LUC7L, LDHA, DNAJB9, DCAF10, TATDN3, POT1, POMP, NSL1, MOCS3, MEIS1, DPM1, ANAPC11,
ALYREF, TUBA1B, TMEM167B, SLC8A2, NSFL1C, IL12A, YARS1, TRMT11, SLC25A10, SAR1B, S100PBP, GTF3C4, FIP1L1, DDX31, CAPRIN2, SOX12, SLC35B3, SLC25A13, IRF9, AMZ2, UBE2J1, TSPAN10, STXBP6, RPS15, NPLOC4,
HNRNPC, GORASP2, DUS1L, ARL6IP1, ZSCAN26, TAF1B, PDHB, MRPS5, BIRC2, TRIM67, SSNA1, SNAP47, PPM1G, NDUFA8, MORN5, JMJD4, ERLEC1, EIF3B, CERS6, ASB3, ANAPC2, UCKL1, SRP68, RPL5, ORC4,
NXPE3, NRL, MBD5, HIBCH, ATP6V0A1, ANKEF1, ADAM17, ZNHIT6, ZNF180, UCHL3, TM2D1, SIRT4, PMVK, PAXBP1, OPRM1, NDUFC2-KCTD14, NDUFC2, METTL2A, KIAA1586, COX16, COMMD6, HAPSTR1, AIP, THAP6, ATXN2L,
ZNF165, WDR33, TSN, TSEN54, SLC24A1, SF3B6, NDUFS3, KIZ, KBTBD4, INTS14, FGD3, FAM228B, EID2B, DDX42, CCDC47, CASKIN2, ZNF740, ZNF529, ZAR1L, PDE1C, GFPT1, FANCD2, CZIB, CSAD, CPPED1,
CISD1, BRCA2, ATP5F1E, ZNF2, RFC5, RAE1, PDK1, PCNX4, HSPE1-MOB4, HSPE1, HSPD1, EPHX2, UFSP2, TM9SF1, SPTSSA, PNN, H4C3, GINS1, SFR1, SCAND1, RMND5A, N4BP2L2, MOB4, DSN1, COX6C,
AGGF1, ACSL3, ACBD6, TRAPPC8, SFI1, NCEH1, MTX2, MSL2, DDX19B, BLCAP, AP1AR, ZNF248, YAE1, TRIT1, RNASEH1, PRDX1, PDE4C, MTG1, MARCHF5, FOXJ3, CPEB3, TXNDC5, TRIM37, TOB1, SLC22A4,
RPS27A, PDS5A, OXA1L, MTMR2, MNAT1, MAT2A, LRP2BP, CNPY3, CLHC1, CALM2, ANKRD37, ACTL6B, SUGP2, RUSF1, RTF1, PLD6, PHF3, OXSM, NXF1, NGLY1, CTNNB1, COX20, CNTRL, CCT2, C5,
ARMC6, AHI1, TMEM14B, TBCC, SPOP, PHF20, NUDT9, MSH2, HES6, HBS1L, CCDC107, BICRAL, ACADL, VRK2, TTC33, THNSL1, TANK, RALGAPA1, POLD2, PLAG1, PCIF1, ISG20, CHCHD7, PRRC2B, GATAD2A,
AP3S2, ANKRD36B, WWOX, UBXN4, MTHFD2, MRPL12, KIAA1958, DDX59, CKAP2, HSDL2-AS1, AHCTF1, ZNF326, SYNJ1, SCRN3, PPP1R3C, LRRC58, HEXA, H4C5, ENTPD6, EIF2B5, CIRSR, USO1, URGCP, UBE2D4, STARD4,
PLS1, MAVS, HLTF, GMNN, FAM162A, DNAJC3, DCAF11, MIX23, ATG10, VAT1, TM2D3, RHOB, PHOSPHO2, PCK2, PABPN1, OSGEP, OSER1, GTF3C5, FBXL17, DYRK3, DSTN, CYRIB, CFAP210, BIRC6, BFSP1,
APEX1, TARS3, SRSF11, RPL37A, PTPRA, NEK1, H4C15, H4C14, TIA1, THEM6, SNX5, SHLD2, PPM1D, MLLT10, MGME1, MFAP3, METTL9, H3C2, GLUD1, GDF5, FAM114A2, E4F1, CEP250, BZW2, ANKMY2,
ACAT2, ZBTB45, TIMM22, THUMPD2, MYLIP, MXD1, KDM4A, GTF2B, DYNC1I2, AURKAIP1, AMMECR1L, ZNF827, ZNF484, TUBGCP3, TPX2, TMEM50B, PTK6, PARPBP, NUP37, NUDT15, MRPS34, MARCHF8, HSPA1B, EME2, AKAP7,
ZC3H8, YKT6, UTP18, TXNDC9, TTC32, SRPRB, RTEL1, RPLP1, RMDN2, POLR3F, PITRM1, PIKFYVE, MOCS2, MFN1, MBTD1, IL18R1, GPT2, EIF5B, DZANK1, CIAO3, CHORDC1, CEP350, CD302, ZNF778, SRSF2,
SKP1, RNASEH2C, NFE2L2, MFSD11, FRG1, FITM2, FASTKD1, COQ9, COMMD9, CNBP, CIAPIN1, PEDS1-UBE2V1, PEDS1, NAPB, IQCH, GOLGA4, DHDDS, CCT8, ANAPC10, AGPS, ABCE1, AAGAB, XRN2, UTP25, TRDMT1,
TBL3, SMARCC1, SEC61B, RBM7, PTEN, PSMD7, PLOD1, PKP4, KGD4, MRM3, KLLN, GSTK1, GLOD4, FEM1C, C21orf91, C11orf71, ARIH1, ALG2, AARS2, WDR43, TMX3, FAABTP, SRRM1, SRFBP1, SPATA2,
SIRT5, RRM2B, RAD50, PRKAR1A, PPIH, PIGU, PFDN4, NLE1, NAT8, MMADHC, KLHL7, IMPDH2, ETNK1, EEF1AKMT1, EEF1A1, DTWD2, DNAJC19, CCDC102B, BET1, XRRA1, SPCS2, SECISBP2L, SCOC, RPL27, RNF146,
RNF103-CHMP3, MSANTD2, LRP10, JPT1, GPHRA, GDAP1, FTCDNL1, FAAH, DHX8, DAD1, APTX, AHCYL2, ZNF783, SCAND3, TRNT1, SUPT3H, SLC16A1, RNF43, PYGB, OSBPL8, NOP9, NMS, MMAA, HNF4G, DHRS1,
CTNNBL1, CEP120, BCL7B, ATP5MJ, WDPCP, UBR2, TCAIM, STAT3, RNMT, PPP4R3A, PGRMC2, PDAP1, NR1H3, MRPS30, METTL3, MDH1, GGA2, SACK1D, MIMS1, ENTPD4, DNPH1, CIMIP6, BUD31, ADGRG6, ACTR5,
ACP2, ZNF91, ZNF292, ZNF232, VPS36, SNRPE, RPL31, RNF183, RNF103, RETSAT, RDH14, POGK, NPM1, NDUFB3, KHDC4, H3C3, HYCC2, ATP5MC3, ZNF300, TRMU, TOR1AIP1, TMEM184C, SF3A1, RTL10, RBM18,
PYCR2, PTPN1, PKN2, NID1, MTHFD1L, MRTFB, MRRF, MAD2L1BP, INO80B, GNB1L, FASTKD2, EXOC2, EIF2D, DUSP11, CREM, CD320, CCDC157, CC2D1A, BRME1, ZNF638, ZFP1, TRPC4AP, TRIM26, TRAF6, TOMM22
